17597811-SuppTable9
Homo sapiens, Harmonizome dataset GeneSigDB Published Gene Signatures

Study: PMID:17597811
Link: http://genesigdb.org/genesigdb/signaturedetail.jsp?signatureId=17597811-SuppTable9
Set type: PubMedID
Association: gene-PubMedID associations by PubMedID of publication reporting gene signature
Measurement: association by data aggregation

Genes (78):
RNASE3, ITGAV, CALM1, YES1, CD47, PLXNC1, MACIR, AQP3, TFPI, AKR1C3, KCNQ1, ITGA7, DYNC2H1, DUSP7, SERPINF1, ARHGAP1, ERG28, GPR135, JMJD1C, KRT18, RAB4A, SMC4, DGKD, GPI, NKG7,
FLAD1, LHFPL6, MRTFA, NET1, PDCD4, DOCK9, SCHIP1, ABCD1, TPP1, HMGN5, HOXB6, BEX3, CHSY1, HOXB2, TFDP2, CAPN3, KCNE5, GDI2, LAMP5, KIF3A, ADAM12, GPR6, HSPB1, APRT, GUCA1B,
SELENOP, HOXD4, PDE3A, TCEAL9, CD81, TRPM4, ACO1, EZR, UNC119, HOXB3, MAGEF1, GPM6B, UPB1, COL4A5, NFYC, HOXB5, POLR3G, PRMT2IP, DZIP3, CAMKK2, SSX4B, AGRN, CHST5, SLIT3, HPCAL1,
CETN1, ADCY9, UBE2L3
